Organism: Homo sapiens
Source: Probes & Drugs

Targets (12):
- TP53 (tumor protein p53): biochemical pActivity 5.05
- NPC1 (NPC intracellular cholesterol transporter 1): biochemical pActivity 6.0
- RELA (RELA proto-oncogene, NF-kB subunit): biochemical pActivity 6.02
- SMN1 (survival of motor neuron 1, telomeric): biochemical pActivity 5.2
- AMPC: biochemical pActivity 5.15
- NFKB1 (nuclear factor kappa B subunit 1): biochemical pActivity 6.02
- RAB9A (RAB9A, member RAS oncogene family): biochemical pActivity 6.5
- PKM (pyruvate kinase M1/2): biochemical pActivity 4.65
- RORC (RAR related orphan receptor C): biochemical pActivity 4.68
- MAPT (microtubule associated protein tau): biochemical pActivity 4.5
- LEF: biochemical pActivity 5.5
- NFKB2 (nuclear factor kappa B subunit 2): biochemical pActivity 6.02

Compound: WAY-332829
